Curated gene-disease associations, DisGeNET
Organism: Homo sapiens

Right Ventricular Dysfunction: NPPB
Right Ventricular Hypertrophy: LEPR, TGFA
Rippling muscle disease: CAV3
Roberts-SC phocomelia syndrome: ESCO2
Robinow Sorauf syndrome: TWIST1
Robinow syndrome, autosomal recessive: ROR2, NXN
Rod-Cone Dystrophy: RP1
Roifman syndrome: RNU4ATAC
Roifman-Chitayat Syndrome: PIK3CD, KNSTRN
Rolandic Epilepsy, Mental Retardation, and Speech Dyspraxia, X-Linked: SRPX2
Rotary Nystagmus: RPGRIP1
Rothmund-Thomson syndrome: RECQL4
Rotor Syndrome: SLCO1B1, SLCO1B3
Rubinstein-Taybi Syndrome: CREBBP, EP300
Rudiger syndrome 1: TP63
Ruptured Appendicitis: IFNG, IL10
S-adenosylhomocysteine hydrolase deficiency: AHCY, MAT1A, GNMT
SACRAL AGENESIS WITH VERTEBRAL ANOMALIES: TBXT
SARCOIDOSIS, EARLY-ONSET: NOD2
SAUL-WILSON SYNDROME: COG4
SCALP-EAR-NIPPLE SYNDROME: KCTD1
SCAPHOCEPHALY AND AXENFELD-RIEGER ANOMALY: FGFR2
SCAPHOCEPHALY, MAXILLARY RETRUSION, AND MENTAL RETARDATION: FGFR2
SCAPULOPERONEAL MYOPATHY, X-LINKED DOMINANT: FHL1
SCHIZOPHRENIA 1 (disorder): TSNAX-DISC1, TDO2
SCHIZOPHRENIA 11: STON2
SCHIZOPHRENIA 12: OPRM1
SCHIZOPHRENIA 15: SHANK3
SCHIZOPHRENIA 4 (disorder): PRODH
SCHOPF-SCHULZ-PASSARGE SYNDROME (disorder): WNT10A
SCHWANNOMATOSIS 1: NF2, SMARCB1, LZTR1
SCHWANNOMATOSIS 2: LZTR1
SCID Due to ADA Deficiency, Early-Onset: ADA
SCLEROSING CHOLANGITIS, NEONATAL: DCDC2
SCLEROSTEOSIS 1: SOST
SCLEROSTEOSIS 2: LRP4
SCN8A-related epilepsy with encephalopathy: SCN8A
SCOLIOSIS, IDIOPATHIC, SUSCEPTIBILITY TO, 1 (finding): ADGRG6
SCOLIOSIS, ISOLATED, SUSCEPTIBILITY TO, 3: CHD7
SEBASTIAN SYNDROME: MYH9
